Organism: Homo sapiens
Source: GTRD 20.06 (part 1 of 2)
Method: at least one ChIP-seq meta-cluster of the factor in the promoter, -1000 to +100 bp from the transcription start site

Bound genes (3410):
HGD RANBP10 RNU1-8P RASAL2-AS1 DYM TMPRSS3 SH3D19 PDE6D ALDH8A1 HLA-DMA AC004053.1 AC004241.4 ACAD9 SLC25A26 SDAD1 ZNF331 LOC105372480 CDK5RAP2 RERE TTC17 STT3A-AS1 LOC102723413 SLC9A6 TPD52L1 VPS18
TOMM40L ZFP91 TNNT2 EEF1A1P36 ENSG00000240875 SLC2A4 ASB13 PXYLP1 MAP3K3 SLC16A7 ENSG00000232912 RPL36 ENSG00000220585 CISD1 CHN1 RTKN2 RND3 KIAA1217 ARG1 LLGL2 RNF182 TBCD LENG1 NBR2 PNLIPRP1
LOC102723670 H2AX AC127496.4 SLC25A48 PEX10 ATP5MG NANP SLMAP CYB5R5 FNTB PRDX5 LRRC37A5P AL161756.1 RGS22 ENSG00000246250 ENSG00000281446 MIR9-3HG SNRNP40 AL360268.2 HYAL4 DSE LOC124900192 CASK EPOR CHD9
AC005523.1 ARHGAP32 TMEM79 UQCC4 NUMA1 IDO1 ENSG00000248503 KLRK1 HDLBP ENSG00000268266 AGR2 ENSG00000253535 KDM3B FAM168A AC114956.1 POP1 ENSG00000242552 SLC36A3 ENSG00000254678 HERC1 ZNHIT2 BEGAIN UBE2B CTDP1 DCTN1
UNC79 ENSG00000228242 AL359706.1 TACC2 AC096536.2 STX6 CNP EEF1E1 EVC TSLIG3B SELENBP1 ENSG00000283156 RNU6-450P FAM149A RPL19 RMND1 FKBP1A PGR RUVBL1 TYW3 AL031429.2 AAR2 RBM41 TFPT ENSG00000251685
SACM1L LINC02658 NOL9 EMG1 ENSG00000205464 EIF4EBP3 LMBR1 ZNF19 SLC38A1 ENSG00000214900 DDA1 REP15 AL161757.2 TOP3A MTERF3 TMEM70 MTARC1 C15orf40 ZNF646 SRGAP3 RAP2B ARIH1 LOC105370777 LINC02024 RPL27
AC068888.2 RNA5SP512 MRPL37 ACIN1 SUPT16H ACADL GRPEL1 ENTREP1 CTNNBL1 MIR3617 ENSG00000227038 ATP7A PRPF38A PSMB7 EYA3 CENPP QKI MBD5 ASPH ST8SIA1 WDR46 ENSG00000281808 CSGALNACT2 OPA1 PPFIA3
C20orf96 UBC ADAM22 RPL7AP47 ATAD2 ENSG00000267334 PRPF31 GGPS1 PCYT1A TRAPPC3 CPVL RN7SL41P LPXN ENSG00000267653 RPS27A TRIP10 ATP6V1G1 GNRH1 MEF2C-AS1 CALD1 TRAJ8 LOC124906380 TSPAN12 MRPS10 SP3
ABHD17C TAPT1 MIR4783 NHP2 HNRNPD STEEP1 RPL7AP26 LINC01960 PCBD1 AC096588.1 ATXN2L ISG20 IMPG1 ECD LINC02709 ENSG00000226756 LINC00240 RO60 ZBED3-AS1 HNRNPH1 SMAP1 SYNJ2BP TTI2 CATSPER2P1 PTPN21
ADGRL1-AS1 ENSG00000125695 ENSG00000228175 RPL41 AC093152.1 DRC9 MID1 ANAPC16 LEO1 HUS1 FEZF1-AS1 ASB8 GPANK1 ENSG00000255073 AUP1 GRHL2-DT COPG2 PUS7L LINC02790 IFT20 ACADSB NEDD4 AC013724.1 TAS1R1 ENY2
SRP72 ELOVL5 HK1 GTF2H4 NIPBL ENSG00000227181 ENSG00000255669 ABCC5-AS1 HADH ENSG00000278952 COL16A1 TTC41P TMCC1 GUCY1A2 TMEM63A CCZ1 TRIM69 EXTL2 TNRC6B RPE AL135878.1 SRP19 TSNAX-DT CAPN13 TM7SF2
ENSG00000228737 RORA ENSG00000162840 DIP2C DZANK1 MTCH1 ARFRP1 ZNF823 CYB5R4 ENSG00000249572 ENSG00000229399 AC008083.3 ENSG00000259217 ORAI3 ENSG00000198106 OAT DERA EDEM1 SLC7A11 MIR3912 ME1 FGFR1OP2 HELQ POU2F3 ERBB3
GPC5-AS1 LRIF1 PHLPP2 AC009509.2 VPS41 COPS7B MMACHC RWDD1 KIAA0319L ST8SIA3 ENSG00000270619 MRPS18C PPIP5K2 ERP27 CRLS1 IGHV3-22 PYM1 ATF3 POPDC3 GTF3C3 WDR59 KAT5 WDFY2 ENSG00000279357 POFUT3
BTBD8 AC009522.1 LRMDA CTB-30L5.1 ATF6-DT AC005100.1 COX16 EVC2 UBR2 NUDT21 AC012442.2 ANO3 USP43 AC009464.1 MIR324 KRT7 SMIM20 ENSG00000254854 DNAJC25 KCNJ16 UQCR11 BRIP1 ST3GAL6 ENSG00000259441 AK5
TBC1D2B LINC00343 ENSG00000265342 VPS52 ENSG00000236307 PIGL C1orf174 ARMC1 MARK3 EFL1 AL117379.1 RNMT CNDP2 ZNF282 FAM107B ANKRD22 ZNF790 ENSG00000267059 PAFAH1B2 ZNF235 ENSG00000269961 TCF12 LINC00836 RAB30 RN7SL346P
ENSG00000179362 LOC124904721 RPL23AP79 ENSG00000280073 FAM47E LIMCH1 ENSG00000203709 RBM45 AL713965.1 KCNJ3 SDE2 EIF2AK1 LOC644169 LINC02615 KLHL28 LRRC9 SLC25A45 ZNHIT6 DRC8 MBNL1-AS1 OARD1 OGN WDR27 SLC2A9-AS1 XPNPEP1
FEN1 TBC1D1 COX10-DT ROCK2 PNO1 MRFAP1L1 ACP6 RNU6-1167P MYRFL PRKCH-AS2 CCDC15 RGS3 AC026333.3 NR0B2 ASF1B VRK1 CXCL8 PGBD4 AIDA IKBKB-DT RAB6C-AS1 MROH9 ZFP37 CCDC61 ALB
PHACTR4 MIR4708 PUM3 NAT1 PRCC ENSG00000259943 AL021578.1 ZNF740 TMED1 ZZEF1 NPNT SBF2-AS1 PGM3 MIR17HG FEM1B RREB1 ARID1A PBX1 RNF216 HAT1 KIAA0586 ESR2 PIGM NOL8 SLC27A4
GNAI1 SNX17 CLINT1 ALAS1 NFIA-AS1 XRCC5 AC104653.2 SETD3 AC015819.2 LINC01337 SLF1 DRAM1 ENSG00000259699 INVS ENSG00000268870 ENSG00000248161 ENSG00000259602 AC003666.1 SLC22A10 TMEM223 RNU2-19P RNU7-8P RNU6-863P ENSG00000273046 PDCD2
AC135178.4 HMGB2 RPL7P30 RP1 ANO8 ENSG00000224358 AL161937.1 AP4B1 RNU7-116P NPM1 ENSG00000273674 ENSG00000280054 TBP PBLD DST IYD METTL15 FRMPD2 COASY ZC3H10 VDAC1 ENSG00000231856 GPM6A MAGI2 MDS2
DMXL1 OSGEPL1 RNU2-17P RBMS2 ENSG00000242602 LINC01132 LINC01767 GABPB2 ZMIZ1 DFFA ANKHD1 ARAP2-AS1 NKAPP1 TCF3 ARHGEF2 FPR3 SLCO1A2 MVK ENSG00000279040 NUCKS1 SLC38A9 OXSR1 RNU6-1008P SLC26A7 PLK3
TSPYL4 DNAJC8 PREP HSPE1 SLC30A5 CCDC174 CLEC2A MRPL42P6 CDC42SE1 CDHR3 DNM1L PDK4 ENSG00000250244 TBC1D5 ZNF687 LOC124904242 AC093496.1 AC103591.3 NSUN3 LYRM7 RPL38 Y_RNA DNPEP STAM TMEM126B
EPN1 KRT8 HPN AC008703.1 NAALADL2 ENSG00000241411 ENSG00000263312 ZMPSTE24 ZNF763 CWC15 NFKB1 RN7SL169P SNHG11 PIK3AP1 IFI44 ABHD4 TRAF4 AP2B1 SNORD48 ZNF37BP LMNTD1 ATP6V1G1P2 DNHD1 PIK3CA-DT AC018690.1
UMODL1 CP PLA2G4C-AS1 SLC37A4 CHRNA2 TXNRD1 UBAP2L STAT3 ZNF609 GFI1B SYT4 TMX2-CTNND1 ECSIT CNST ENSG00000279015 LRBA-AS1 AC010327.5 ENSG00000259467 ARID1B NID2 KLRC2 BGLT3 ZNF24 ANGEL2 TOX4
DIAPH1 CD2BP2 THAP9 ENSG00000253320 GDF9 SLC25A25 COXFA4 AP000477.1 SUDS3 RNA5SP353 ENSG00000258469 ENSG00000251537 SLC35A4 SKIC8 NDUFB6 CDK1 MIR615 AL138760.1 IKZF3 TRAJ31 TMCO1 ENSG00000237719 BAZ2B PSMA1 MIR4638
FRMD4B ENSG00000231622 UPP2 TASOR TM7SF3 RNU6-972P COQ7 MRPL30 GAS2 NSUN6 MIR4422HG ENSG00000256966 TIMMDC1 ERBIN ENSG00000259288 LOC107985101 PTAR1 ENSG00000251325 GIN1 ENSG00000263020 LIN54 AC090679.2 LOC124900399 CLEC12B AP2M1
SNCAIP-AS3 ENSG00000241383 ARHGAP24 DLGAP1 NDUFA3 SLC25A23 ZNF622 ZBTB45 SLC10A6 ARMH3 TRIO KRTAP5-7 AC079414.3 LYN CKAP5 CHD6 CRYZ CLNS1A AC093911.1 BTG1 RNU4-75P SMPDL3B TRAV12-2 CFAP161 SETDB1
ABCC1 DIPK1A BET1 ADH1C LCP2 EIF2S1 CYB5B UBXN7-AS1 ENSG00000270024 FAM187A SPAG5 ARHGAP26 ZNF773 ENSG00000233885 USP54 MTND6P18 ENSG00000176700 LINC02052 WDR13 REXO5 ABCF2 LOC101929609 ZNF787 MIGA1 IFT27
PICSAR TSPAN8 THAP4 PBRM1 ENSG00000268858 PARP2 RCN1 TEX9 TRPM2 SRSF11 CAPZA2 THBS4 PITHD1 TAB3 SPINT3 ENSG00000255188 ZBTB35 AC015802.3 RNU6-170P ITGB5 MCF2L2 STYXL1 DARS1-AS1 MACROD2 DMTF1-AS1
PIN4 PIPOX PIK3C2A VWA3A ZNF268 AC106858.1 OSGIN1 MYBPC1 MIR4522 AC107241.1 TMEM72 RPL32P30 COQ5 P4HB ATP8A1 DNAJC17 SLC11A2 GABRB3 ENSG00000272921 TNFSF18 KIF18B ILKAP AC092675.1 H2AC12 UBA5
LINC02831 CLDN8 AC020891.1 CLHC1 ANKRD62 TPD52 ZNF281 SYS1-DBNDD2 WDR31 AL135786.2 TMEM260 DHX16 ENSG00000272195 GALNT18 PRKAR1A ZNF451 ALDH1A2 AC093249.2 IP6K1 TESK2 OGFOD1 SMARCAD1 OSER1 NOP16 TMEM129
MESP1 LINC02950 RNU6-205P ENSG00000257643 KRTAP5-14P AAAS TSPAN4 USP1 NAT10 RGS6 ENSG00000259053 LOC107984643 ENSG00000261717 SF3B2 STEAP2 CYB5D2 THOC1 AC016822.1 AC026202.3 U2SURP-AS1 AC008764.6 CRIPTO MPDZ ENSG00000255641 AKAP2
LINC02023 AC022634.2 WDHD1 SSH2 MAP2K6 UGT2B26P LINC00536 ATG4C ENSG00000069712 C5 CACTIN LOC124900476 LOC124903031 PITPNA CASP6 EIF5A2 LOC100421347 ENSG00000255169 MRPL24 ADGRL4 MANBAL DLD AXDND1 GPHN RAC1
ARID4A H3-3B DARS2 PRSS22 ZP1 EFCAB11 DBI CCNC BLZF1 AC105105.4 FIS1 TMEM161B PROSER1 LINC01339 AC022706.1 MTSS1 COL4A5 PGS1 SNIP1 DCAF8-DT HIKESHI ENSG00000227953 KLHDC9 CTR9 THAP9-AS1
ENSG00000281676 ANKRD55-AS1 ETFRF1 ENSG00000268133 ENSG00000280151 UBE2F STIM2 USP3 AC107294.1 DMTF1 GHR PKP2 MRPL27 BTNL12P KRT4 AC010761.2 MFF AC004870.4 ENSG00000223401 EXOSC10 LOC100131496 MME FBXW2 PACRG RGL2
NME5 MAGOH TMEM140 ENSG00000267162 HEG1 LINC00877 PTPN1 NREP TMEM125 MFN1 ZBTB20 KDSR IGF2BP3 RDH10 FAM110B KRT2 DLG5 CCDC146 AC090409.1 ACVR1 Metazoa_SRP TTC23 RPIA AC048383.1 TWSG1
KDF1 ENSG00000232848 AL512652.1 ENSG00000243402 TFAP2C SPAG1 CFAP36 PRKACB RPE65 LINC01194 SPATS2L EIF2AK3 COPE SLC39A8 ENSG00000232903 RPL21 ADGRG6 PIGW CCDC82 MORF4L1 PMEPA1 HOXC9 CXCL2 CNTD1 TAF1B
SNORD58B PCGF3-AS1 CYP4V2 DHX8 RNU6-1181P DEGS2 FBXO7 ENSG00000253217 DLAT FZD1 SEC14L1 ENSG00000266527 RESF1 AHCYL1 BHLHE40-AS1 GSPT1 LINC02777 AC092422.1 ENSG00000261348 ENSG00000269388 ENSG00000259641 CHMP4B SDHD GRB14 ANKRD28
AC084018.1 INTS10 AC007036.2 AL139099.1 RIOX2 AP003068.1 CDKL1 AC068473.5 ERGIC2 ENSG00000217408 SOCS4 ZG16B SUPT4H1 KMT5A WDR5B-DT AC099509.2 SNX19 AC073323.1 MTMR4 LEKR1 ZNF799 GPR108 NBN RUSC1-AS1 SLC38A6
NTM-AS3 MIR1302-4 ASNS KBTBD6 ENSG00000271849 SNX10 MED4 NALT1 CYTH1 ELL2 C3orf38 SENP8 CPED1 ENSG00000246263 SUCO CATSPERG ZNF879 RPS26 SIVA1 DCP1B DDX41 IFT43 WDR5B DEDD RDH10-AS1
STXBP4 FBXO9 AL355472.3 STAP1 CHMP4C RNA5SP347 BRAF NCAM2 HERC4 WDR93 MTIF3 CHP1 CLP1 ENSG00000271784 MTM1 TXNL4B AC010768.2 TOPBP1 ABHD16A ABCD4 HNRNPM TRUB1 LGALS8 UROD SKA2
LPO UBALD2 CBLB C1S LOC651644 LAMTOR5 SPDEF NMRAL1 WWTR1 AC012588.1 GOLGB1 G2E3 AC020910.5 LOC124902439 ATP5MF-PTCD1 ENSG00000278040 ENSG00000244573 DISC1 NIF3L1 CPLANE1 LOC105374041 RNU6-652P DAPK2 BCL9 KLF5
DOP1B TMEM209 KBTBD6-DT SORBS2 C11orf58 ACOX1 HECW2-AS1 CACNB4 EIF3H PSMA5 RNU6-1006P KLKB1 ENSG00000225511 CALM1 OSCP1 TRAJ9 MAN2A1 BUD13-DT EPCIP-AS1 ANO4 PCF11 ENSG00000258674 ARFGEF1 ATAD1 COPA
R3HDM2 PRC1 SSR3 UTP14C GTF2E2 CD163L1 LINC01354 AC106791.2 ENSG00000241202 ENSG00000232104 AGT ITPR1 TAF11 SYNJ2BP-COX16 ST6GALNAC4 FMO4 AMBRA1 PCNX3 GORAB LINC02412 BDNF-AS ANAPC7 LINC00964 SMG6 TICRR
AC072062.1 TMEM138 RNF181 MACIR PA2G4 MIR4453HG PRPF40B HOMER2 SYS1 AC004672.2 SRFBP1 PPP4R3B TMEM59 ENSG00000249238 KCNK1 ZNHIT3 FAM20A HERC5 CASP8 ENO4 BZW1 RPS18 EYS TSNAX LRCH3
VPS39 C12orf75 DEPDC4 ENSG00000280671 BMPR1B ARL6IP5 ENSG00000251495 OTOR LSM6 RPL17 PFDN5 KIF11 SNORA60 ITPR1-DT MKRN2 AC124067.4 TXNRD2 PRKCH VEZT NXF1 AC114760.2 GANC AC006947.1 ZBTB14 ENSG00000250061
SVIL NUDCD1 WNT5A RBMY2MP GPR148 MTHFR SUMO2P19 ENSG00000256748 KAT7 TERF2 OR51C4P ENSG00000215221 TBC1D8B AC100835.1 UHRF2 DNAJB12 AC108482.1 AD000671.3 BANP UBE3A ZRANB2 B3GAT3 LDLR STX3 AGAP1-IT1
TRIM44 SPEF2 H3P42 ENSG00000279378 C2orf69 ENSG00000279450 NAIF1 SLC22A23 AC132825.3 ZRANB2-DT ENSG00000273015 ENSG00000230212 NAPG GORAB-AS1 ENSG00000225416 PDCL DUSP16 GULP1 NUDT9 SOX6 HSPB6 COPS7A INTS12 MIR3921 LUM
PRPF39 SCAMP4 EIF2AK2 ENSG00000255280 ZNF764 TEC CYP3A43 RN7SL736P UGGT1 DYNC2I2 PHB2 MYO9A-AS1 TACO1 TRIP4 ZNF433-AS1 TIA1 AC002310.4 MYO1B KLF6 TMEM50B CDC23 STAM-DT BAIAP3 CSTF3 PPP1R1B
MZF1 COA6 RFTN1 AL031665.2 SCYL3 OSGEP ZDHHC16 TOR1AIP1 GNAI2 CCNG1 PRDM1 LOC105369911 OSR2 MYB WDR55 ZMYM4 RBM47 GNAS ZNF410 LOC105372710 LMOD3 CCDC102B ENSG00000256044 SCMH1 LINC02343
LINC02289 TCTN3 ENSG00000240524 ENSG00000223039 TTLL7 ARIH2 RPL26 F2 EPRS1 SLC38A4-AS1 TIPRL RPL5P7 ENSG00000254119 ENSG00000217643 ENSG00000174840 PCLO NECTIN1 PTEN AKAP9 ZNF721 RBPJ RPL17-C18orf32 TRMT2A ENSG00000228098 NACA4P
COL4A2 TACC3 ENSG00000249262 SLC38A11 TSSK6 RFESD TCP11L2 MIDEAS C4orf51 NEK11 ENSG00000145391 HEXIM2 SYTL5 ENSG00000283246 GUK1 MCM6 ABCB8 ENSG00000260173 GLUL ANKZF1 PPFIBP1 MRPS31P1 TRPM8 SEMA3E RPAIN
ANKS6 ZNF433 FASTKD2 GAB1 ATAD5 ZBTB6 FRY RNF19A SNAP23 CHCHD5 ADD3-AS1 ZSCAN29 ZEB2 TMX3 RPS24 GSTP1 GAS5 MIR1207 UGT2B11 CWF19L2 ENSG00000235957 ALPL PPME1 FURIN EIPR1
RN7SL551P WIPI1 UBA2 C12orf43 SLC43A1 PARP10 ENSG00000223745 ZNF726 UTS2 SUGCT TRBV13 ENSG00000227177 KLHL25 NEK4 DDX27 TBC1D22A NCEH1 UTP3 RPS17P6 SAMD13 RASAL2 PWP1 FAM204A FMO2 SPOP
TKT VTRNA1-2 GGACT GFM2 CCDC183 IGFL4 PXN-AS1 AC118658.1 CSGALNACT2-DT NFKBIA AC023310.4 CSNK2B AKAP7 AC012360.2 TACR1-AS1 RN7SL211P ZNF785 TMEM109 AC025271.3 LINC00881 MRPL1 SEPTIN2 ENSG00000272508 SPPL3 TPR
RNASEH2C MIR3163 EME1 SSTR5 CEP350 CAMKK1 ENSG00000279692 ST6GALNAC1 MIR4446 RHEX ENSG00000235494 LNP1 TMEM87A ADD1 ATG9A APBA2 ENSG00000267340 N4BP1 AL589990.1 DYNAPP2 KMT5C CLUL1 ENSG00000218976 IGHVIII-13-1 CTXND1
KRTAP3-1 LOC124902629 CREBL2 KMT2D RPL21P42 DAPP1 AC112220.2 ITPRID1 PATZ1 MAP3K11 AC073389.1 KRR1 RAB2B AC100872.2 UQCC6 TLE4 ZNF350 DMAC2L GIGYF2 SEMA5B DOC2A CFDP1 RIDA MIR578 DGKA
FAM228A KANSL1 LINC00870 PRKCZ SLC25A38 RABGAP1 TRGV9 ENSG00000262633 AL121759.2 ZNF326 MED18 VCPKMT ZNF3 CYREN LINC02205 GNAL SORT1 SART1 DPH5 HSPD1 SLC35G2 CDH7 KLHL26 LMAN1 IGSF9
HEXD LARP4B MLLT3 USP36 DMAP1 ZNF23 GDPD1 PRKAA1 ACAP2 KIAA0232 LINC02608 BCL2L14 LRRC71 SCGB2B2 NUP43 ENSG00000258665 ELP3 SYNE4 RN7SKP115 PIP5K1B SLC48A1 TPRG1 MASP1 NFIB ABCC8
HNRNPA3P17 PPFIBP2 APPL1 ATP5PF ENSG00000236200 GEMIN5 GRPEL2 NR1H3 MIR7849 FOLH1 ENC1 EDDM13 RNU6ATAC PAXBP1 TIAL1 ABHD5 PSMB1 CHPT1 DNAH3 PTCH1 ADAMTS7P4 MTUS1 BRINP3 ZFHX3 FARP2
ENSG00000215110 DNAAF10 ZFYVE16 PAK1IP1 CMTR2 SLC35E1 MAP3K8 ENSG00000158169 ORC1 COL11A1 NSMCE1 RAET1L BAG6 SNORD35B PAX6 UCHL5 DESI2 PAPSS1 LPP MOB4 TMT1A TADA2A PALMD ANKLE2 LRRC27
ENSG00000253893 MITF GLMP ENSG00000264488 CTXN3 OGFOD3 SEC24D MARS1 ENSG00000187534 GATM LARP1B AC016229.2 AC010307.3 ITPKB USP10 SHROOM3 BMX PRPF18 ENSG00000250357 RNU7-195P LNCARSR NUDT3 MARCHF6-DT ENSG00000226965 ASCC2
NTN4 PARN UGT2B15 DDR2 UCK1 ALS2 PITPNB CATSPERB SULF1 ARID4B ENSG00000249860 AL109614.1 PIK3R1 PITPNM2 ENSG00000225442 PLEKHA5 DAP-DT LRRCC1 ENSG00000223478 SLC27A2 ENSG00000251309 ENSG00000264545 DDX47 ETV1 SRD5A1
HSD17B4 AL033379.1 SSBP1 MIR548AW CFAP69 TMEM25 GLI3 RIN2 EHMT2 BACH2 CNIH3 AL445309.1 CLNK TMPRSS11F COG1 CD70 TRAV8-3 NDUFAF1 AP4S1 FRMD6 ZNF217 WWC1 ZC3HAV1 ARID3B NFIA
HDAC7 STRN3 PRG3 CD53 ZNF22 ZNF772 DDX11 ENSG00000259522 ATOSA ZNF571 ESR1 YKT6 ATG2A LDHA ADAR LINC02752 TENT2 BCKDHA EHF ZNF112 ENSG00000228624 MRPS7 ENSG00000250678 PITPNM1 MIR22HG
RHOC ENSG00000270868 APEH RPN2 FBXL5 MIR99AHG POC1A PABPC4L ARHGEF12 ASF1A CIAO2A ALKBH1 RHOT1 NOD1 GMFB ERICH1 CLIP1 ENSG00000204253 SCARNA16 PDE4B PSMC2 AC104506.1 TFF1 ENSG00000229036 CNIH4
RPS12 LNPK SDHAP2 ENOX2 SNRPD1 RASGRF1 LTAP1 GUCD1 SNORD19 SMC2 SRSF7 C1QTNF1 DVL2 IDH1 ATP2A2 C12orf60 ERBB2 AC005342.1 AC011731.1 UTRN ZNF585B PPM1H DCAF10 PTCD1 ALDH3A2
PLK4 ENSG00000250629 PKD2 HTR3A MSRA METTL2B BRINP3-DT ESYT1 NF1 ANKHD1-DT EIF3M TSPAN33 OS9 PYROXD1 ZNF736 MTAP NOP14 WDR19 AL049869.2 ATP13A4 H2BC15 LOC124903074 RPL19P14 RNU7-59P TMEM266
UCK2 RHOBTB2-AS1 CYP2R1 ATF6 KBTBD2 RAD9B U2AF2 MIR4258 GFM1 ASB5 RFX3 RNU6-744P BCL2L2-PABPN1 PEX39 SEC61B ZBED11 ENSG00000258120 METTL8 KCTD1 SMIM15 SDR16C6P DFFB PFKM EPAS1 STAT2

Factor: NKX3-1 (NK3 homeobox 1)
